# CRD-mediated mRNA stabilization

Organism: Homo sapiens
Source: Gene Ontology annotations
Aspect: biological process
Evidence codes: IBA biological aspect of ancestor; IDA direct assay; IEA electronic annotation; IMP mutant phenotype

An mRNA stabilization process in which one or more RNA-binding proteins associate with a sequence in the open reading frame called the coding region instability determinant (CRD).

Genes annotated directly (11):
- CSDE1 (cold shock domain containing E1): involved in, IDA PMID:11051545; IBA
- DHX9 (DExH-box helicase 9): involved in, IDA PMID:19029303; IMP PMID:19029303
- HNRNPD (heterogeneous nuclear ribonucleoprotein D): involved in, IDA PMID:11051545
- HNRNPU (heterogeneous nuclear ribonucleoprotein U): involved in, IDA PMID:19029303; IMP PMID:19029303
- IGF2BP1 (insulin like growth factor 2 mRNA binding protein 1): involved in, IDA PMID:19029303; IDA PMID:29476152; IBA; IEA
- IGF2BP2 (insulin like growth factor 2 mRNA binding protein 2): involved in, IDA PMID:29476152; IBA; IEA
- IGF2BP3 (insulin like growth factor 2 mRNA binding protein 3): involved in, IDA PMID:29476152; IBA; IEA
- PABPC1 (poly(A) binding protein cytoplasmic 1): involved in, IDA PMID:11051545
- PAIP1 (poly(A) binding protein interacting protein 1): involved in, IDA PMID:11051545
- SYNCRIP (synaptotagmin binding cytoplasmic RNA interacting protein): involved in, IDA PMID:11051545; IDA PMID:19029303; IMP PMID:19029303; IBA
- YBX1 (Y-box binding protein 1): involved in, IDA PMID:19029303; IMP PMID:19029303

Complexes and other annotated entities (2):
- CRD-mediated mRNA stability complex: involved in, IDA PMID:19029303
- mCRD-poly(A)-bridging complex: involved in, IDA PMID:11051545

Identifier: GO:0070934
Synonyms: coding region determinant-mediated mRNA stabilization
Parent terms: is a mRNA stabilization
